Organism: Homo sapiens
Source: Human Phenotype Ontology gene annotations

Genes with this phenotype in their diseases (8):
- ACTC1 (actin alpha cardiac muscle 1): hypertrophic cardiomyopathy 11 (OMIM:612098, 1/9)
- EMD (emerin): dilated cardiomyopathy 3C (OMIM:301163, 1/1)
- FLNC (filamin C): hypertrophic cardiomyopathy 26 (OMIM:617047, 1/21)
- LMNA (lamin A/C): Emery-Dreifuss muscular dystrophy 2, autosomal dominant (OMIM:181350, 1/1)
- SCN5A (sodium voltage-gated channel alpha subunit 5): progressive familial heart block, type 1A (OMIM:113900, 3/15)
- TNNC1 (troponin C1, slow skeletal and cardiac type): hypertrophic cardiomyopathy 13 (OMIM:613243, 1/1)
- TNNI3K (TNNI3 interacting kinase): cardiac conduction disease with or without dilated cardiomyopathy 1 (OMIM:616117)
- TRPM4 (transient receptor potential cation channel subfamily M member 4): progressive familial heart block type IB (OMIM:604559)

Phenotype: Left anterior fascicular block
Conduction block in the anterior division of the left bundle branch of the bundle of His.
Identifier: HP:0011711
Synonyms: Left anterior hemiblock
Parent terms: is a Left bundle branch block
